epidermal growth factor receptor binding
Homo sapiens, Harmonizome dataset GO Molecular Function Annotations

Interacting selectively and non-covalently with the epidermal growth factor receptor. (Gene Ontology, GO_0005154)

Link: http://amigo.geneontology.org/amigo/term/GO:0005154
Set type: molecular function
Association: gene-molecular function associations from curated gene annotations
Measurement: association by literature curation

Genes (28):
- TNK2 (tyrosine kinase non receptor 2)
- RNF126 (ring finger protein 126)
- SNX4 (sorting nexin 4)
- FER (FER tyrosine kinase)
- VAV3 (vav guanine nucleotide exchange factor 3)
- ATXN2 (ataxin 2)
- AREG (amphiregulin)
- ERBB4 (erb-b2 receptor tyrosine kinase 4)
- VAV2 (vav guanine nucleotide exchange factor 2)
- HBEGF (heparin binding EGF like growth factor)
- LINGO1 (leucine rich repeat and Ig domain containing 1)
- CBLC (Cbl proto-oncogene C)
- MS4A1 (membrane spanning 4-domains A1)
- EFEMP1 (EGF-like fibulin extracellular matrix protein 1)
- EPGN (epithelial mitogen)
- EGF (epidermal growth factor)
- SOCS5 (suppressor of cytokine signaling 5)
- BTC (betacellulin)
- SHC1 (SHC adaptor protein 1)
- EREG (epiregulin)
- ITGA5 (integrin subunit alpha 5)
- SNX2 (sorting nexin 2)
- ARF4 (ARF GTPase 4)
- SNX1 (sorting nexin 1)
- YES1 (YES proto-oncogene 1, Src family tyrosine kinase)
- PLSCR1 (phospholipid scramblase 1)
- GRB2 (growth factor receptor bound protein 2)
- TGFA (transforming growth factor alpha)
